GO term: phagocytic cup
Species: Mus musculus
Database: Gene Ontology annotations
Description: An invagination of the cell membrane formed by an actin dependent process during phagocytosis. Following internalization it is converted into a phagosome.
Identifier: GO:0001891
Parent terms: is a cellular anatomical structure; part of plasma membrane
Aspect: cellular component
Evidence codes: IBA biological aspect of ancestor; IDA direct assay; IEA electronic annotation; ISO sequence orthology; ISS sequence or structural similarity

Genes annotated directly (19):
- Abca7 (ATP-binding cassette, sub-family A member 7): located in, IDA (existence overlaps phagocytosis) PMID:16908670; IEA
- Abl2 (ABL proto-oncogene 2, non-receptor tyrosine kinase): located in, IDA (part of macrophage) PMID:23100514
- Adgrb1 (adhesion G protein-coupled receptor B1): located in, IDA PMID:17960134; IEA
- Aif1 (allograft inflammatory factor 1): located in, IDA PMID:10934045; IDA (part of microglial cell) PMID:14756805; IEA
- Arhgap12 (Rho GTPase activating protein 12): located in, ISS; ISO
- Arhgap25 (Rho GTPase activating protein 25): is active in, IBA | located in, ISS; IEA; ISO
- Bin2 (bridging integrator 2): colocalizes with, ISS; IBA; ISO | located in, IEA
- Lcp1 (lymphocyte cytosolic protein 1): located in, IDA (part of microglial cell) PMID:14756805
- Megf10 (multiple EGF-like-domains 10): is active in, IBA | located in, IDA (part of perineuronal satellite cell; part of dorsal root ganglion) PMID:19915564; IEA; ISO
- Myo1g (myosin IG): located in, IDA PMID:23038771; IDA (part of B cell) PMID:24310084; IEA
- Pear1 (platelet endothelial aggregation receptor 1): located in, IDA (part of perineuronal satellite cell; part of dorsal root ganglion) PMID:19915564
- Rab11fip2 (RAB11 family interacting protein 2 (class I)): is active in, IBA | located in, IEA; ISO
- Rab31 (RAB31, member RAS oncogene family): located in, IDA PMID:25568335
- Rac1 (Rac family small GTPase 1): located in, IDA PMID:10934045
- Syt11 (synaptotagmin XI): located in, IDA (part of bone marrow macrophage) PMID:23303671
- Timd2 (T cell immunoglobulin and mucin domain containing 2): located in, ISO
- Timd5 (T cell immunoglobulin and mucin domain containing 5): located in, ISO
- Timd6 (T cell immunoglobulin and mucin domain containing 6): located in, ISO
- Tnf (tumor necrosis factor): located in, IDA PMID:16282525

Genes annotated directly: located in, ISS; IEA; ISO (4):
Ager, Havcr1, Rack1, Sh3bp1

Genes annotated directly: located in, IEA (8):
Snx5, Pip5k1c, Trip10, Irgm1, Mcoln1, Clec4e, Anxa1, Cdc42se2

Genes annotated directly: located in, IEA; ISO (4):
- Coro1a (coronin, actin binding protein 1A)
- Dnm2 (dynamin 2)
- Ticam2 (TIR domain containing adaptor molecule 2)
- Tlr4 (toll-like receptor 4)
